Organism: Homo sapiens
Source: miEAA, NPInter mature

microRNAs (17):
hsa-miR-378h, hsa-miR-16-1-3p, hsa-miR-340-5p, hsa-miR-449b-3p, hsa-miR-34a-3p, hsa-miR-410-3p, hsa-miR-670-5p, hsa-miR-34c-5p, hsa-miR-378a-5p, hsa-miR-449a, hsa-miR-195-3p, hsa-miR-409-5p, hsa-miR-382-5p, hsa-miR-379-3p, hsa-miR-4306, hsa-miR-185-3p, hsa-miR-378c

microRNA set: RP11-44F21.5
